Organism: Homo sapiens
Source: Enrichr library lncHUB lncRNA Co-Expression
Set type: genes whose expression correlates most with the named gene across public RNA-seq samples
Resource: https://amp.pharm.mssm.edu/lnchub/

Genes (100):
GFI1, SIRPB2, SLC22A16, OSBPL5, NDST2, RASGRP4, P2RX1, GPR174, CCNL1, CD96, C16orf54, CST7, CCDC200, MKNK1, RNASE3, RREB1, LTK, NFE2, ANKRD18A, AGAP4, CEBPE, SPDYE6, RASGRP2, CFD, DPEP2,
MPO, ANKRD28, SPDYE21, CFP, S1PR4, RFX8, ANKRD13D, ELANE, TEC, LINGO3, ACCS, POLG2, ADGRE2, CRLF2, NTNG2, CPA3, NRROS, TSPOAP1, ATP8B4, STAB1, MACROH2A1, CR1, PRG2, C9orf43, DENND3,
PEAK3, SRGN, RNF24, AZU1, EBLN2, ARMH1, TXK, SPN, SPDYE2, RAB44, TSSK3, SPDYE2B, CSF3R, NPIPB9, AFF2, HGF, HSH2D, CTSG, ATG16L2, SLC22A15, IL17RA, NME8, CD33, VSTM1, PARVG,
PLPPR3, UNCX, RASSF1, PIK3R6, RNASE2, ZNF107, DMXL2, FAM229A, RGS18, CTSW, EPX, HRH4, MS4A3, CLEC11A, NPIPB8, SYNE3, GAB3, AGAP5, IL17RE, P2RY8, AGAP9, PRSS57, CLTCL1, MYB, DENND10

Set: LINC01645
